PMC10014068-ACEL-22-e13766-s001.xlsx-HIFA Venn Diagram-PLK4 VS 608 PLK4
Homo sapiens, Enrichr library Rummagene kinases

Study: PMC10014068
Set type: gene sets mined from supplementary tables of open-access papers
Resource: https://rummagene.com/

Genes (62):
ABTB2, ADAM12, ADM, ANLN, ARFGEF3, ARID3A, ARID3B, ATF3, BAMBI, CBL, CCNG2, CD7, CDCP1, CDKN2D, CHST2, DNAJB2, EGLN3, F3, GJB2, GLIS2, GPRC5A, IRS2, KCTD11, KDM6B, KIF3C,
MAP1S, MYADM, NAV2, NEDD9, NT5E, PAG1, PANX2, PCDH1, PDGFB, PDLIM2, PGM2L1, PHF1, PIM1, PLOD2, PPP1R3B, PPP2R5B, PRDM1, PRDM10, PRR5L, PTGS2, RAP1GAP, RORA, SEC24A, SERPINE1, SLC6A6,
STAC, STXBP1, SYT7, TACR2, TMEM158, TNXA, TNXB, TUBA1A, TUBB3, ZNF335, ZSWIM4, ZSWIM6
